Organism: Homo sapiens
Source: Probes & Drugs

Targets (4):
- HDAC1 (histone deacetylase 1): biochemical pActivity 8.67; cellular pActivity 8.45
- HDAC2 (histone deacetylase 2): biochemical pActivity 7.73; cellular pActivity 7.82
- HDAC3 (histone deacetylase 3): biochemical pActivity 9.3
- NCOR2 (nuclear receptor corepressor 2): cellular pActivity 9.42

Compound: HDAC-IN-27
